# endocrine organ benign neoplasm

Organism: Homo sapiens
Source: DISEASES (Jensen lab), knowledge channel; confidence from 1 to 5

An organ system benign neoplasm that is located in endocrine glands which secretes a type of hormone directly into the bloodstream to regulate the body.

Genes annotated directly (1):
- PRL (prolactin): confidence 4, AmyCo

Genes annotated directly: confidence 5, MedlinePlus (7):
RET, VHL, SDHD, SDHA, TMEM127, KIF1B, SDHB

Identifier: DOID:0060089
Parent terms: is a organ system benign neoplasm; is a Endocrine Gland Neoplasms
Child terms with annotated genes: pheochromocytoma (7); pituitary gland benign neoplasm (1)
